Disease: hereditary spastic paraplegia 86
Species: Xenopus tropicalis
Database: Alliance of Genome Resources disease annotations
Description: A hereditary spastic paraplegia characterized by early childhood onset of global developmental delay and early-onset progressive spasticity mainly affecting the lower limbs but also affecting the upper lmbs that has material basis in homozygous or compound heterozygous mutation in the ABHD16A gene on chromosome 6p21.33.
Identifier: DOID:0112342
Synonyms: spastic paraplegia 86 autosomal recessive; SPG86
Parent terms: is a autosomal recessive disease; is a hereditary spastic paraplegia
Evidence codes: IEA electronic annotation

Associated genes (1):
- abhd16a (abhydrolase domain containing 16A): implicated via orthology, IEA based on ABHD16A (Hsa)
